# non-syndromic X-linked intellectual disability 1

Organism: Mus musculus
Source: Alliance of Genome Resources disease annotations
Evidence codes: IEA electronic annotation

A non-syndromic X-linked intellectual disability characterized by moderate to severe intellectual disability in males and varying levels of intellectual disability in females that has material basis in hemizygous or heterozygous mutation in the IQSEC2 gene on chromosome Xp11.22.

Associated genes (2):
- Iqsec2 (IQ motif and Sec7 domain 2): implicated via orthology, IEA based on IQSEC2 (Hsa)
- Alx4 (aristaless-like homeobox 4): implicated via orthology, IEA based on alr-1 (Cel)

Identifier: DOID:0112038
Synonyms: INTELLECTUAL DISABILITY, X-LINKED 1; MRX; MRX1; MRX18; MRX78; XLID1
Parent terms: is a non-syndromic X-linked intellectual disability; is a X-linked dominant disease
